Organism: Gallus gallus
Source: miEAA, miRBase Chromosomes mature

microRNAs (2):
gga-miR-12222-5p, gga-miR-12222-3p

microRNA set: AADN04002440.1
